# visual epilepsy

Organism: Mus musculus
Source: Alliance of Genome Resources disease annotations
Evidence codes: IEA electronic annotation

Visual seizures mainly present as epileptic auras, but can be simple hallucinations related with an occipital origin, or complex hallucinations associated with more anterior regions of the brain. The appearance of lateralised visual phenomena suggests an origin located in the contralateral hemisphere.

Associated genes (5):
- Brat1 (BRCA1-associated ATM activator 1): implicated via orthology, IEA based on BRAT1 (Hsa)
- Cacna1d (calcium channel, voltage-dependent, L type, alpha 1D subunit): implicated via orthology, IEA based on CACNA1D (Hsa)
- Hecw2 (HECT, C2 and WW domain containing E3 ubiquitin protein ligase 2): implicated via orthology, IEA based on HECW2 (Hsa)
- Lamc3 (laminin gamma 3): implicated via orthology, IEA based on LAMC3 (Hsa)
- Prrt2 (proline-rich transmembrane protein 2): implicated via orthology, IEA based on PRRT2 (Hsa)

Further genes annotated to more specific terms (40):
- Slc25a10 (solute carrier family 25 (mitochondrial carrier, dicarboxylate transporter), member 10)
- Kcnj12 (potassium inwardly-rectifying channel, subfamily J, member 12)
- Kcnj4 (potassium inwardly-rectifying channel, subfamily J, member 4)
- Tbce (tubulin-specific chaperone E)
- Psat1 (phosphoserine aminotransferase 1)
- Trpm3 (transient receptor potential cation channel, subfamily M, member 3)
- Rtn4ip1 (reticulon 4 interacting protein 1)
- Pigq (phosphatidylinositol glycan anchor biosynthesis, class Q)
- Robo3 (roundabout guidance receptor 3)
- Med17 (mediator complex subunit 17)
- Kcnj16 (potassium inwardly-rectifying channel, subfamily J, member 16)
- Slc6a1 (solute carrier family 6 (neurotransmitter transporter, GABA), member 1)
- Gata3 (GATA binding protein 3)
- Pigt (phosphatidylinositol glycan anchor biosynthesis, class T)
- Grin2b (glutamate receptor, ionotropic, NMDA2B (epsilon 2))
- Gm7324 (predicted gene 7324)
- Fmr1 (fragile X messenger ribonucleoprotein 1)
- Rbmxl1 (RNA binding motif protein, X-linked like-1)
- Phgdh (3-phosphoglycerate dehydrogenase)
- Trpm7 (transient receptor potential cation channel, subfamily M, member 7)
- Chd2 (chromodomain helicase DNA binding protein 2)
- Robo1 (roundabout guidance receptor 1)
- Kcnj14 (potassium inwardly-rectifying channel, subfamily J, member 14)
- Tbc1d24 (TBC1 domain family, member 24)
- Vars2 (valyl-tRNA synthetase 2, mitochondrial)
- Kcnj2 (potassium inwardly-rectifying channel, subfamily J, member 2)
- Adk (adenosine kinase)
- Kcnj10 (potassium inwardly-rectifying channel, subfamily J, member 10)
- Msx2 (msh homeobox 2)
- Pnkp (polynucleotide kinase 3'- phosphatase)
- Ap1s2 (adaptor-related protein complex 1, sigma 2 subunit)
- Rbmx (RNA binding motif protein, X chromosome)
- Vars1 (valyl-tRNA synthetase 1)
- Pign (phosphatidylinositol glycan anchor biosynthesis, class N)
- Trpm6 (transient receptor potential cation channel, subfamily M, member 6)
- Trpm1 (transient receptor potential cation channel, subfamily M, member 1)
- Piga (phosphatidylinositol glycan anchor biosynthesis, class A)
- Robo2 (roundabout guidance receptor 2)
- Otud7a (OTU domain containing 7A)
- Arx (aristaless related homeobox)

Identifier: DOID:11832
Synonyms: childhood occipital visual epilepsy; COVE; Gastaut syndrome; idiopathic childhood occipital epilepsy, Gastaut type; late onset benign occipital epilepsy; Sensory Seizure
Parent terms: is a epilepsy; is a visual cortex disease; is a Neurologic Manifestations
Child terms with annotated genes: PHGDH deficiency (1); PSAT deficiency (1); hypoparathyroidism-retardation-dysmorphism syndrome (2); chromosome 15q13.3 microdeletion syndrome (5); myoclonic-atonic epilepsy (10); EAST syndrome (6); syndromic X-linked intellectual disability 5 (1); craniosynostosis 2 (1); autosomal dominant intellectual developmental disorder 6 (1); microcephaly, seizures, and developmental delay (1); multiple congenital anomalies-hypotonia-seizures syndrome (4); X-linked mental retardation Gustavson type (3); hypermethioninemia due to adenosine kinase deficiency (1); infantile cerebral and cerebellar atrophy with postnatal progressive microcephaly (1); optic atrophy 10 (1); Partington syndrome (1)
